# Multiple mitochondrial dysfunctions syndrome type 1

Organism: Homo sapiens
Source: Orphanet rare diseases and associated genes

A rare mitochondrial disease characterized by failure to thrive, infantile encephalopathy, muscular hypotonia, global developmental delay and regression, pulmonary arterial hypertension, episodes of apnea and bradycardia, respiratory failure, hyperglycinemia, and lactic acidosis. Hypertrophic or dilated cardiomyopathy have also been reported. Brain imaging may show leukoencephalopathy involving variable regions. The disease is typically fatal in early infancy.

Associated genes (1):
- NFU1 (NFU1 iron-sulfur cluster scaffold): disease-causing germline mutation(s), PMID:24334290 PMID:24777537

Identifier: ORPHA:401869
Parent terms: is a Multiple mitochondrial dysfunctions syndrome
